GO term: cardiac conduction
Species: Danio rerio
Database: Gene Ontology annotations
Description: Transfer of an organized electrical impulse across the heart to coordinate the contraction of cardiac muscles. The process begins with generation of an action potential (in the sinoatrial node (SA) in humans) and ends with a change in the rate, frequency, or extent of the contraction of the heart muscles.
Identifier: GO:0061337
Parent terms: is a regulation of heart contraction
Child terms with annotated genes: cell communication involved in cardiac conduction (1); regulation of heart rate by cardiac conduction (1)
Aspect: biological process
Evidence codes: IGI genetic interaction; IMP mutant phenotype; ISS sequence or structural similarity

Genes annotated directly (4):
- skia (SKI proto-oncogene a): acts upstream of or within, IGI with ZFIN:ZDB-MRPHLNO-130823-4, ZFIN:ZDB-MRPHLNO-130823-5 PMID:23768516
- emd (emerin): acts upstream of or within, IMP PMID:31977013
- popdc2 (popeye domain cAMP effector 2): acts upstream of or within, IMP PMID:22290329
- tmem65 (transmembrane protein 65): involved in, ISS

Further genes annotated to more specific terms (2):
- gja5a (gap junction protein, alpha 5a)
- kcne4 (potassium voltage-gated channel subfamily E regulatory subunit 4)
